Organism: Homo sapiens
Source: Harmonizome dataset HPO Gene-Disease Associations
Set type: phenotype
Association: gene-phenotype associations by mapping disease genes to disease phenotypes
Measurement: association by data aggregation

Genes (17):
SETBP1, TUFM, GLYCTK, HPRT1, MOCS2, CRLF1, TSEN54, CYB5R3, MCCC1, ASPA, MOCS1, GBA1, ALG11, ACP2, VPS53, GCDH, ADSL

Gene list: opisthotonus
Severe hyperextension and spasticity in which an individual's head, neck and spinal column arch posteriorly. (Human Phenotype Ontology, HP_0002179)
Link: http://compbio.charite.de/hpoweb/showterm?id=HP:0002179
